microRNA set: cortical cytoskeleton organization
Species: Homo sapiens
Database: miEAA, miRPathDB GO Biological process mature

microRNAs (7):
hsa-miR-7157-5p, hsa-miR-4310, hsa-miR-203a-3p, hsa-miR-135a-5p, hsa-miR-144-5p, hsa-miR-223-3p, hsa-miR-17-5p
